Gene list: regulation of blood vessel endothelial cell migration
Species: Danio rerio
Database: FishEnrichr library Phenotype GeneRIF
Set type: genes linked to the term through PubMed papers that mention both

Genes (11):
dll4, notch1a, tmem230a, isl2a, ftr82, nrp1a, vegfaa, plxnd1, sema3d, etsrp, anxa3a
